# MP:0005567 decreased circulating total protein level

Organism: Mus musculus
Source: Enrichr library MGI Mammalian Phenotype 2017
Set type: genes associated with a phenotype

Genes (47):
Abca6, Akap9, Aldh2, Amfr, Arpc4, Baz1b, Boc, Col4a5, Cpap, Cyb561, Dbn1, Dll1, Dusp26, Elk4, Esco1, Fkbp9, Foxo4, Gatm, Ggnbp2, Gna11, Jak1, Kdm4b, Kif21b, Kiss1r, Lamb2,
Ltbp1, Mgat2, Neu1, Olah, Parvb, Pear1, Pex3, Plvap, Relb, Rnf10, Rspo1, Scube3, Sema3f, Slc38a10, Snip1, Sptbn1, Tbc1d2b, Tns2, Ubr1, Usp24, Wwox, Zmpste24
